Organism: Bos taurus
Source: Gene Ontology annotations
Aspect: molecular function
Evidence codes: IBA biological aspect of ancestor

Genes annotated directly (1):
- SLC17A5 (solute carrier family 17 member 5): enables, IBA

GO term: sialic acid transmembrane transporter activity
Enables the transfer of sialic acid from one side of a membrane to the other.
Identifier: GO:0015136
Parent terms: is a carbohydrate derivative transmembrane transporter activity
